Organism: Drosophila melanogaster
Source: Gene Ontology annotations
Aspect: biological process
Evidence codes: IEA electronic annotation; ISS sequence or structural similarity

Genes annotated directly (1):
- CG17065 (uncharacterized protein): involved in, ISS; IEA

GO term: negative regulation of UDP-N-acetylglucosamine biosynthetic process
Any process that stops, prevents or reduces the frequency, rate or extent of the UDP-N-acetylglucosamine biosynthetic process.
Identifier: GO:0106279
Parent terms: is a negative regulation of biosynthetic process; is a negative regulation of phosphorus metabolic process; is a negative regulation of nucleobase-containing compound metabolic process; is a negative regulation of small molecule metabolic process; is a regulation of UDP-N-acetylglucosamine biosynthetic process
Regulates: negatively regulates UDP-N-acetylglucosamine biosynthetic process
